Extrinsic apoptosis suppressors, FerrDb: gene and evidence
Organism: Homo sapiens

MCL1: GOBP: negative regulation of extrinsic apoptotic signaling pathway [MCL1 inhibits Extrinsic-apoptosis; go]
BCL2L1: GOBP: negative regulation of extrinsic apoptotic signaling pathway [BCL2L1 inhibits Extrinsic-apoptosis; go]
FGA: GOBP: negative regulation of extrinsic apoptotic signaling pathway [FGA inhibits Extrinsic-apoptosis; go]
FGG: GOBP: negative regulation of extrinsic apoptotic signaling pathway [FGG inhibits Extrinsic-apoptosis; go]
PAK5: GOBP: negative regulation of extrinsic apoptotic signaling pathway [PAK5 inhibits Extrinsic-apoptosis; go]
SH3RF1: GOBP: negative regulation of extrinsic apoptotic signaling pathway [SH3RF1 inhibits Extrinsic-apoptosis; go]
URS00002C6949_9606: GOBP: negative regulation of extrinsic apoptotic signaling pathway [URS00002C6949_9606 inhibits Extrinsic-apoptosis; go]
GRINA: GOBP: negative regulation of extrinsic apoptotic signaling pathway [GRINA inhibits Extrinsic-apoptosis; go]
TNF: GOBP: negative regulation of extrinsic apoptotic signaling pathway [TNF inhibits Extrinsic-apoptosis; go]
AKT1: GOBP: negative regulation of extrinsic apoptotic signaling pathway [AKT1 inhibits Extrinsic-apoptosis; go]
BRCA1: GOBP: negative regulation of extrinsic apoptotic signaling pathway [BRCA1 inhibits Extrinsic-apoptosis; go]
YAP1: GOBP: negative regulation of extrinsic apoptotic signaling pathway [YAP1 inhibits Extrinsic-apoptosis; go]
TNFAIP3: GOBP: negative regulation of extrinsic apoptotic signaling pathway [TNFAIP3 inhibits Extrinsic-apoptosis; go]
IL1B: GOBP: negative regulation of extrinsic apoptotic signaling pathway [IL1B inhibits Extrinsic-apoptosis; go]
IL1A: GOBP: negative regulation of extrinsic apoptotic signaling pathway [IL1A inhibits Extrinsic-apoptosis; go]
SFRP2: GOBP: negative regulation of extrinsic apoptotic signaling pathway [SFRP2 inhibits Extrinsic-apoptosis; go]
GPX1: GOBP: negative regulation of extrinsic apoptotic signaling pathway [GPX1 inhibits Extrinsic-apoptosis; go]
IL19: GOBP: negative regulation of extrinsic apoptotic signaling pathway [IL19 inhibits Extrinsic-apoptosis; go]
BIRC6: GOBP: negative regulation of extrinsic apoptotic signaling pathway [BIRC6 inhibits Extrinsic-apoptosis; go]
MAP2K5: GOBP: negative regulation of extrinsic apoptotic signaling pathway [MAP2K5 inhibits Extrinsic-apoptosis; go]
THBS1: GOBP: negative regulation of extrinsic apoptotic signaling pathway [THBS1 inhibits Extrinsic-apoptosis; go]
GCLM: GOBP: negative regulation of extrinsic apoptotic signaling pathway [GCLM inhibits Extrinsic-apoptosis; go]
GCLC: GOBP: negative regulation of extrinsic apoptotic signaling pathway [GCLC inhibits Extrinsic-apoptosis; go]
BMP5: GOBP: negative regulation of extrinsic apoptotic signaling pathway [BMP5 inhibits Extrinsic-apoptosis; go]
KLF4: GOBP: negative regulation of extrinsic apoptotic signaling pathway [KLF4 inhibits Extrinsic-apoptosis; go]
